Disease: mitochondrial complex V (ATP synthase) deficiency nuclear type 3
Species: Danio rerio
Database: Alliance of Genome Resources disease annotations
Description: A mitochondrial complex V (ATP synthase) deficiency that has material basis in mutation in the ATP5E gene on chromosome 20q13.
Identifier: DOID:0060332
Synonyms: ATP5F1E-RELATED CONDITION; ATP6V0A4-RELATED CONDITION; DECREASED ACTIVITY OF MITOCHONDRIAL ATP SYNTHASE COMPLEX; MC5DN3; mitochondrial complex V (ATP synthase) deficiency, ATP5E type
Parent terms: is a mitochondrial complex V (ATP synthase) deficiency
Evidence codes: IEA electronic annotation

Associated genes (1):
- atp5f1e (ATP synthase F1 subunit epsilon): implicated via orthology, IEA based on ATP5F1E (Hsa)
